succinate-CoA ligase complex
Rattus norvegicus, Gene Ontology annotations

A heterodimeric enzyme complex, usually composed of an alpha and beta chain. Functions in the TCA cycle, hydrolyzing succinyl-CoA into succinate and CoA, thereby forming ATP or GTP.

Identifier: GO:0042709
Parent terms: is a tricarboxylic acid cycle heteromeric enzyme complex
Child terms with annotated genes: succinate-CoA ligase complex (ADP-forming) (2); succinate-CoA ligase complex (GDP-forming) (2)
Aspect: cellular component
Evidence codes: IBA biological aspect of ancestor

Genes annotated directly (1):
- Suclg2 (succinate-CoA ligase GDP-forming subunit beta): part of, IBA

Further genes annotated to more specific terms (2):
Sucla2 Suclg1
